Organism: Homo sapiens
Source: Enrichr library Rummagene signatures
Set type: gene sets mined from supplementary tables of open-access papers
Resource: https://rummagene.com/

Labelled down (196):
A4GALT, ABRACL, ADAMTSL4, ADCY7, ADD3, ADGRG1, AFTPH, AGFG1, AHNAK, AIF1L, AJUBA, AMACR, ANKMY1, ANKRD13A, ANXA8, ANXA8L1, AP1M2, ARHGAP35, ARPIN, ASB1, ATF3, ATF7IP, BAX, BCL2L11, BSCL2,
C1R, C2CD3, CABLES2, CALM3, CAPN1, CAV1, CCDC127, CD47, CD82, CDC25C, CDC42EP3, CDCA5, CEBPB, CKAP2, CLDN1, CLDND1, CNNM4, COXFA4, CPT2, CREG1, CRKL, CSTPP1, CTDSPL, CTNNB1, CTNND1,
CYP51A1, DCAF7, DCTD, DDAH1, DDR1, DERL1, DMKN, DMTN, DPM1, DSG2, DTX4, DYNLL2, EFHD2, EFR3A, EGFL7, EHBP1, EIF3F, EIF3H, ELF3, ELOVL6, EMP2, ERBB2, ETS2, EXT1, F11R,
FADS2, FAM110A, FAM220A, FAM220BP, FBLIM1, FN3K, FRMD8, FRMD8P1, FZD6, GALNT1, GLI3, GOLM2, GOLPH3L, GPRC5A, GSTK1, HEBP2, HERPUD2, HIPK3, HM13, HMGXB4, HSD17B12, IDH1, IDS, IFI27, IFI27L1,
IFI27L2, INTS12, IRF1, ITM2B, JPH2, KIAA0040, KMT2C, LCN2, MAPRE1, MGST1, MID1, MKI67, MON1B, MPZL2, MRM2, MRPL13, MRPS33, MSANTD2, MT1X, MT2A, MTERF4, MVP, NEDD9, NET1, NT5E,
OAT, OLR1, OTUB1, OVOL2, PARS2, PDE6D, PDPR, PIGG, PLEKHF2, PLS3, POLD4, POLH, POLR1D, PRRG4, PSME2, PYGL, RABGAP1, RBM47, RNF139, RNF141, RNF145, RNF185, RPL22L1, RTCA, RTKN,
RUNX1, SAT1, SCLY, SDC1, SELENON, SELENOW, SERPINB1, SH3BP1, SLC25A12, SLC35D2, SLC48A1, SLC75A1, ST14, STIMATE, STK24, STK39, STOM, STXBP2, TACSTD2, TBC1D22A, TBC1D5, TFAP2C, TGOLN2, THAP12, TINAGL1,
TJP2, TM9SF2, TMEM139, TMEM205, TMEM54, TMEM9B, TNS4, TRIB1, TRPT1, TSPAN1, TTI1, UBE2C, UBE2F, UQCR11, WIPF2, WNT7B, ZBTB4, ZDHHC4, ZNF398, ZNF408, ZNF655

Gene set: PMC7806951-mmc2.xlsx-T-HBE VS HBE Hyper down-geneId
Study: PMC7806951
